Organism: Rattus norvegicus
Source: Alliance of Genome Resources disease annotations
Evidence codes: IEA electronic annotation

Associated genes (3):
- Ank3 (ankyrin 3): implicated via orthology, IEA based on ANK3 (Hsa)
- Arhgef10 (Rho guanine nucleotide exchange factor 10): implicated via orthology, IEA based on ARHGEF10 (Hsa)
- Rps6ka1 (ribosomal protein S6 kinase A1): implicated via orthology, IEA based on RPS6KA1 (Hsa)

Disease: alcohol-related birth defects
A fetal alcohol spectrum disorder that results in damage to organs, bones, or muscles due to prenatal alcohol exposure.
Identifier: DOID:0050668
Synonyms: alcohol fetopathy; alcohol-related birth defect; ARBD
Parent terms: is a fetal alcohol spectrum disorder
